Organism: Caenorhabditis elegans
Source: WormEnrichr library Coexpression Predicted GO Cellular Component 2018
Set type: genes predicted for the term from their co-expression with genes already linked to it

Genes (99):
- lgl-1 (Lethal giant larvae homologue 2 domain-containing protein)
- ssl-1 (Helicase ssl-1)
- agef-1 (SEC7 domain-containing protein)
- mrpl-45 (Large ribosomal subunit protein mL45)
- dnj-19 (DNaJ domain (prokaryotic heat shock protein))
- prp-8 (Pre-mRNA-splicing factor 8 homolog)
- elc-1 (Elongin-C)
- szy-20 (SUZ domain-containing protein;Suppressor of zyg-1 protein 20)
- vab-19 (ANK_REP_REGION domain-containing protein)
- ani-1 (Anillin-like protein 1)
- spdl-1 (Spindly-like protein spdl-1)
- eat-20 (Abnormal pharyngeal pumping eat-20)
- top-2 (DNA topoisomerase 2 top-2)
- Y48G10A.1 (S-formylglutathione hydrolase)
- lon-3 (Cuticle collagen lon-3)
- cmtr-1 (Cap-specific mRNA (nucleoside-2'-O-)-methyltransferase 1)
- laf-1 (ATP-dependent RNA helicase laf-1)
- gip-1 (Gamma tubulin complex component protein N-terminal domain-containing protein;Gamma-tubulin complex component)
- pph-4.1 (Serine/threonine-protein phosphatase 4 catalytic subunit 1)
- cnt-2 (Arf-GAP with ANK repeat and PH domain-containing protein cnt-2)
- srf-3 (UDP-galactose/UDP-N-acetylglucosamine transporter srf-3)
- arp-1 (Actin)
- fzr-1 (Fizzy-related protein homolog)
- ulp-2 (Ubiquitin-like protease 2;Ubiquitin-like protease family profile domain-containing protein)
- top-3B (DNA topoisomerase)
- spt-5 (Transcription elongation factor SPT5)
- sqd-1 (RRM domain-containing protein)
- mrps-15 (Small ribosomal subunit protein uS15m)
- snrp-200 (U5 small nuclear ribonucleoprotein 200 kDa helicase)
- hsp-3 (Heat shock 70 kDa protein C)
- ile-2 (L-type lectin-like domain-containing protein)
- clh-5 (Chloride channel protein)
- dnj-7 (J domain-containing protein)
- drr-2 (RRM domain-containing protein)
- grh-1 (GRHL1/CP2 C-terminal domain-containing protein;Grainyhead-like protein 1 homolog;Grh/CP2 DB domain-containing protein)
- dog-1 (Helicase ATP-binding domain-containing protein)
- dnj-27 (DnaJ homolog subfamily C member 10;Thioredoxin domain-containing protein)
- adr-1 (A-to-I RNA editing regulator adr-1)
- hpo-29 (N-alpha-acetyltransferase 16, NatA auxiliary subunit)
- trr-1 (Transcription-associated protein 1)
- pis-1 (PAX-interacting protein 1)
- sma-1 (Spectrin beta chain)
- sptf-3 (Specificity protein transcription factor 3)
- mep-1 (MOG interacting and ectopic P-granules protein 1)
- atx-2 (Ataxin-2 homolog;Sm domain-containing protein)
- rfgp-2 (ARF GTPase activating Protein)
- cdc-48.2 (Transitional endoplasmic reticulum ATPase homolog 2)
- unc-40 (Netrin receptor unc-40)
- tftc-1 (GTF3C1 extended winged-helix domain-containing protein)
- mua-3 (Transmembrane cell adhesion receptor mua-3)
- ebp-1 (microtubule End Binding Protein)
- lin-13 (Zinc finger protein lin-13)
- grld-1 (RRM domain-containing protein)
- afd-1 (Afadin;FHA domain-containing protein;PDZ domain-containing protein)
- blmp-1 (B lymphocyte-induced maturation protein 1 homolog)
- sel-2 (Putative neurobeachin homolog)
- apc-17 (Anaphase-promoting complex subunit 1)
- copb-1 (Coatomer subunit beta)
- larp-1 (La-related protein 1)
- F47B7.2 (Sulfhydryl oxidase)
- hcp-1 (HoloCentric chromosome binding Protein)
- tsn-1 (Staphylococcal nuclease domain-containing protein 1)
- ubxn-3 (UBX domain-containing protein 3)
- ebax-1 (SWIM-type domain-containing protein)
- copa-1 (Coatomer subunit alpha)
- thoc-1 (Death domain-containing protein)
- elo-3 (Putative fatty acid elongase 3)
- copg-1 (Coatomer subunit gamma;putative coatomer subunit gamma)
- copd-1 (putative coatomer subunit delta)
- cbp-1 (Protein cbp-1)
- copb-2 (putative coatomer subunit beta')
- tfg-1 (Protein tfg-1)
- cpsf-1 (Cleavage/polyadenylation specificity factor A subunit C-terminal domain-containing protein;putative cleavage and polyadenylation specificity factor subunit 1)
- cdc-25.2 (M-phase inducer phosphatase;M-phase inducer phosphatase cdc-25.2)
- epg-3 (Ectopic P granules protein 3;Transmembrane protein 49)
- cand-1 (Cullin-associated NEDD8-dissociated protein 1)
- prp-6 (Pre-mRNA-processing factor 6)
- pph-5 (Serine/threonine specific protein phosphatases domain-containing protein;Serine/threonine-protein phosphatase 5)
- let-711 (CCR4-NOT transcription complex subunit let-711)
- xpd-1 (General transcription and DNA repair factor IIH helicase subunit XPD)
- K04C2.2 (DNA polymerase V)
- src-1 (Tyrosine protein-kinase src-1)
- R09E10.5 (uncharacterized protein)
- scc-3 (Cohesin subunit scc-3)
- cul-3 (Cullin family profile domain-containing protein;Cullin neddylation domain-containing protein;Cullin-3)
- hrpr-1 (RRM domain-containing protein)
- col-99 (Cuticle collagen 99;Putative cuticle collagen 99)
- ama-1 (DNA-directed RNA polymerase II subunit RPB1)
- cam-1 (Tyrosine-protein kinase receptor cam-1)
- chc-1 (putative clathrin heavy chain 1)
- ubxn-2 (SEP domain-containing protein;UBX domain-containing protein;UBX domain-containing protein 2)
- vbh-1 (RNA helicase)
- F26A10.2 (C2H2-type domain-containing protein)
- ntl-9 (CCR4-NOT transcription complex subunit 9)
- R06F6.8 (Guanine nucleotide exchange factor subunit R06F6.8)
- set-16 (PHD-type domain-containing protein)
- cdc-37 (Hsp90 chaperone protein kinase-targeting subunit;putative Hsp90 co-chaperone cdc37)
- ego-2 (BRO1 domain-containing protein)
- emc-5 (Membrane magnesium transporter)

Gene list: ER to Golgi transport vesicle membrane (GO:0012507)
